Transcription factor: NFATC3 (nuclear factor of activated T cells 3)
Species: Homo sapiens
Database: ChEA3 tissue library, hematopoietic
Content: genes co-expressed with the factor in samples of this tissue

Co-expressed genes (300):
AC006160.8, RPS29P28, EDDM3DP, CLUHP2, RP11-589C21.1, RP11-754I20.1, C6orf15, CLDN17, CCDC166, KRT19P4, AF238380.8, POLR3KP2, SUCLA2P2, RP11-380I10.3, BX072566.1, KNOP1P3, DUX4L33, POTED, GJE1, CYP2A7P1, RP5-1049G16.4, OR1N1, KRT18P24, KBTBD13, REXO1L3P,
OR11H2, AC125634.1, KCNJ3, FRG2KP, TXNL1P1, CACNG5, RP11-326E7.1, RP11-366M4.14, GBA2, CLUHP1, NPAS4, RNF225, MTND5P40, RP11-26H16.4, EIF4EBP2P1, DUX4L29, PRAMEF6, AC010642.2, BCAS2P3, FOXG1, RP11-746P2.5, LOC102724560, AC110620.1, RP11-401E5.2, DUX4L32,
RP11-118N24.2, MTND6P11, AC096553.5, C3orf62, CTD-3116E22.6, SLC46A2, AADACL4, AC138517.5, RP13-565O16.2, POTEF, SMIM10L2B, RP11-564C24.1, KRT8P27, DNM1P34, CDH16, GPRC5A, VDAC2P4, PPP1R17, DKKL1P1, CTD-2356P16.6, RP11-151G12.2, PRR13P7, AC006483.5, RP11-347J14.4, DMBT1,
RP11-123G9.1, CYP2A6, OR6D1P, TUBA3GP, AC005041.11, TEX36, RP11-144G6.13, RP11-179G8.1, ACTG1P9, ACTBP14, RP11-276H19.4, CELA3A, RP11-756P10.7, RP13-147D17.1, CICP8, NLRC5, MAP4K2, MAGEB17, PRR20A, PRR20B, PRR20D, PRR20E, RP11-428P16.2, PRR20C, FAM47E,
RP11-261C10.8, SPDYE16, HSD3B1, PSMB11, NUTM1, TRIM40, RAD17P1, PPATP2, RPL23AP61, CLPTM1L, TUBBP10, IL27, RP11-696F10.1, TRPM3, RP11-421K23.1, RPS12P18, CHN1, GCK, RP11-223J6.1, ATP4A, MCMBP, TMEM184B, RP11-726G23.12, KRT8P23, GPR79P,
RPS27P22, GAPDHP24, RP1-31B8.1, OXTR, AC073869.2, PRIMA1, ZDHHC20P1, RP11-286H14.1, CDC42P2, EIF4A1P8, KRT126P, FANCD2OS, GABRQ, FAM197Y4, YBX3P1, FAM187B2P, ARHGEF40, RPL31P54, MROH1, RP11-644F5.17, TTYH1, TUBBP6, TPH2, RP11-401N16.2, KRT83,
PLAUR, AC002486.2, CACNA1I, CSRP3, UBQLN3, RP3-323B6.1, DMRTA2, KLRG2, RP11-46H11.2, OR5K3, RTN4RL1, BLACE, GAPDHP29, DSCAML1, SCLY, OTOR, CYP2G2P, SBF1P1, RP5-998G20.1, FCF1P4, RP11-451H23.2, RP3-468K18.7, CDK5RAP1, CH17-60O17.11, IGHVII-44-2D,
CBS, RP3-509I19.1, CTD-2396E7.7, KCNA10, MYH8, CYP2C9, FA2H, COX5BP2, ARHGAP26, CSPG4P11, SORCS1, MIB2, GFAP, SLC35E1, HSD11B2, CTD-2557P19.4, RAB9BP1, IL10, TRBV6-2, ATP5MC1P4, GFRA3, UGT2B10, YWHAZP7, EHD4, TYMP,
GLIS1, ATP8B2, SLC25A15P5, SCN1B, CHAF1B, LCP2, MLYCD, AC011999.1, ZBTB16, ARK2C, RP11-486A14.1, BCAS2, MYO7A, FAM193A, YIPF7, SPDYE5, AC002519.6, NDUFA7, AK4P6, NFE2L2, ZDHHC1, ALLC, TMPOP1, DLK2, OTUD4P1,
SPATA31C1, CYP2A7, IGSF5, RP11-366M4.6, THOC7, HLA-P, IL1RAP, CSMD2, HNRNPKP2, PRPF4, ZC3H12D, AC093162.3, GPR35, CICP24, KRT89P, OR7E122P, GS1-590J6.2, KHDC1, RBM43, CHFR, TMOD2, LL22NC03-84E4.8, RP11-23A22.1, TRAF6P1, CDH19,
RP11-281O15.2, ATP5MGP2, RP11-395L14.13, CSNK2B, SIGLEC27P, SEPTIN7P1, MPV17L, OSBPL3, NEB, MTCYBP28, UBAC2, CYB5R2, SFT2D3, OR5BR1P, PHGR1, MEIOSIN, TFR2, PCGF5, PPEF1, PIMREG, LIPM, CTCFL, PIP5K1A, CENPIP1, CSPG4P12,
RP11-356C4.6, TRIML2, RP11-114F3.5, EPHB4, CTD-2522B17.8, C22orf42, C2orf81, KRT8P4, KCNA6, TEP1, CDY7P, EMD, SMIM10L2A, AC004980.10, ZNF177, U82670.9, PGAM1P12, FAM47E-STBD1, HMGN1P35, SPATA31E1, RPL7AP56, ACOT11, MTHFD2P7, TSSK4, LRATD2
